Organism: Homo sapiens
Source: Enrichr library ENCODE TF ChIP-seq 2015
Set type: target genes near binding peaks of a transcription factor in ChIP experiments
Resource: http://genome.ucsc.edu/ENCODE/downloads.html

Genes (1999):
A4GALT AAK1 AARD ABCB4 ABCB8 ABCC5 ABCG2 ABHD11 ABHD16B ABI3 ABLIM3 ABO ABR ABRA ABRACL ABTB2 ACAA1 ACAD10 ACADL ACAN ACE ACHE ACOT11 ACTA2 ACTB
ACTL6B ACTL7B ADAM11 ADAM23 ADAMTS20 ADAMTSL3 ADAP2 ADARB1 ADARB2 ADCY1 ADCY2 ADGRA3 ADGRB1 ADGRG6 ADM ADRA1A ADRA1B AFG2B AFG3L2 AGK AGO2 AHNAK AIFM3 AIRIM AKAIN1
AKAP12 AKAP7 ALDH1A2 ALDH1L1 ALDH4A1 ALG3 ALOX15 ALOX5 ALPL ALS2CL ALX1 AMER2 AMER3 AMIGO1 AMIGO2 AMOTL1 AMOTL2 ANGPTL2 ANK1 ANKH ANKK1 ANKRD12 ANKRD18DP ANKRD30BL ANKRD33B
ANKRD34B ANKRD34C ANKRD63 ANKRD7 ANO6 ANO8 ANP32B ANTKMT ANXA2 AP3B1 AP3B2 AP4B1 AP4E1 APBB3 APEX2 APLN APOO APRT ARF6 ARFGEF3 ARHGAP26 ARHGAP36 ARHGAP40 ARHGAP6 ARHGDIA
ARHGEF10L ARHGEF11 ARHGEF17 ARHGEF26-AS1 ARHGEF28 ARHGEF33 ARHGEF4 ARHGEF7 ARID2 ARID3C ARID4B ARL15 ARL6IP4 ARL6IP6 ARL8A ARMCX1 ARNT2 ARPC5 ARPIN ARPIN-AP3S2 ART3 ASAP1 ASAP2 ASCL1 ASCL4
ATL3 ATOH1 ATOH8 ATP10A ATP2B2 ATP2C2 ATP6V1C2 ATP6V1F ATP7A ATP8B1 ATXN1 AUTS2 AVEN AVPR1B B3GALNT2 B3GALT5-AS1 B3GAT2 BAALC BAALC-AS2 BACH2 BANF1 BATF3 BCAP29 BCL2L11 BCLAF1
BCR BCRP2 BDH2 BEGAIN BEND3 BEST2 BEX2 BGN BHLHE41 BHMT BICD2 BICDL2 BIK BMAL2 BMERB1 BMPER BMS1 BNC2 BOC BPHL BRAF BRAP BRK1 BSPRY BTBD17
BTBD9 BTC C11orf71 C12orf56 C18orf32 C1orf21 C1orf35 C1QTNF1 C1QTNF2 C1QTNF4 C1QTNF9 C2CD4C C3orf70 C3orf80 C4orf36 C8orf34 C9orf50 CA2 CA3 CA7 CABLES1 CABP2 CABP7 CABYR CACNA1A
CACNA1D CACNA1E CACNB2 CACNB4 CACNG2 CACNG6 CACNG8 CADPS CADPS2 CAHM CALR CAMK2N1 CAMK4 CAMSAP2 CAP2 CAPN3 CARMIL1 CASP6 CASQ2 CATSPERD CAV2 CAV3 CBLL1 CBR3 CBX5
CCDC110 CCDC116 CCDC15 CCDC160 CCDC170 CCDC181 CCDC184 CCDC185 CCDC3 CCDC39 CCDC40 CCDC73 CCDC85A CCDC85C CCKAR CCKBR CCNA1 CCNA2 CCND1 CCND3 CCNJL CCNO CCR5 CCSER1 CD177
CD302 CD38 CD44 CD83 CDC14B CDC27 CDC42BPA CDCA7L CDH22 CDH23 CDH3 CDH6 CDHR3 CDK5R2 CDK6 CDKL5 CDKN2AIP CDKN2C CDX2 CECR2 CEMIP CENPP CEP112 CEP70 CEP83
CERKL CERS6 CETN1 CFAP276 CFAP298 CFAP97 CFAP97D1 CFTR CGNL1 CHD7 CHDH CHEK2P2 CHN2 CHP2 CHPT1 CHRDL2 CHRNA3 CHRNA7 CHRNA9 CHRNB4 CHST1 CHST14 CHST2 CHST5 CHST8
CHSY1 CIAO2A CIBAR1 CIBAR1-DT CIDEA CIRSR CITED1 CITED2 CKAP4 CKAP5 CLASP1 CLDN19 CLEC2L CLEC4F CLGN CLIC6 CLIP4 CLMN CLMP CLTCL1 CMPK1 CMTM7 CMTM8 CNIH1 CNIH3
CNNM3 CNOT10 CNPY1 CNR1 CNTFR CNTN2 COBL COL12A1 COL15A1 COL19A1 COL23A1 COL24A1 COL5A1 COL5A3 COL9A2 COL9A3 COLCA1 COLEC12 COMMD3 COMMD3-BMI1 COMP COQ4 CORO2B COX6B2 CPLANE1
CPSF3 CR1L CREG2 CRELD1 CRLF1 CRTAP CRYBA2 CRYBG1 CSNK1A1L CSRP1 CSRP2 CTCFL CTDSPL CTNNB1 CTRB2 CTU2 CWH43 CXADR CXCL16 CXCR4 CXorf58 CYB5R5 CYBA CYFIP1 CYP1A1
CYP24A1 CYP27A1 CYP2S1 CYP2W1 CYP39A1 CYP46A1 CYP4F22 CYP4V2 CYP51A1 CYREN CYS1 DACT1 DALRD3 DAO DAP DBF4 DBX1 DCAF12 DCAF6 DCLRE1B DCST1 DCST2 DCUN1D2 DDAH2 DDB1
DDX1 DDX31 DEFB136 DEGS1 DENND11 DENND2A DENND3 DEPTOR DGAT2 DGCR2 DGCR5 DGCR6L DGCR8 DGKG DGKI DGKZ DHRS12 DIO3 DLD DLEC1 DLGAP1-AS1 DLGAP4 DLK2 DLX4 DMRT3
DMRTA2 DNAAF6 DNAH2 DNAI2 DNAJB9 DNAJC25 DNAJC25-GNG10 DNM3 DOCK5 DOK7 DPP3 DPP6 DPP7 DRC9 DRD1 DRD2 DRGX DSC3 DSCAML1 DTL DTNB DTWD1 DTX1 DTX4 DUS3L
DUSP15 DUSP26 DXO DYDC1 DYDC2 DYNC1H1 DYNLT2 EBF1 EBF2 EBF3 EBF4 ECE1 ECRG4 ECT2L EDIL3 EEF1G EFCAB13 EFR3B EFS EGFLAM EIF1AD EIF1B EIF4ENIF1 EIF5B ELAPOR1
ELF3 ELFN2 ELMO1 EMBP1 EMILIN2 EMILIN3 EML5 EML6 EMX2OS ENAH ENC1 ENO4 ENTPD3-AS1 ENTREP1 EPB41L4A EPB41L4A-DT EPC2 EPCIP EPCIP-AS1 EPHA5 EPM2AIP1 EPS8 EPSTI1 ERBB3 ERMARD
ERO1B ERRFI1 ERVMER34-1 ESCO1 ESPN ESS2 ESYT2 ETNK1 ETS2 ETV7 EVA1C EVX1 EZH2 F2RL1 F3 FAM110D FAM111B FAM120A2P FAM13A FAM149A FAM163A FAM167A FAM171B FAM181A-AS1 FAM181B
FAM184B FAM20A FAM215A FAM219B FAM227B FAM43B FAM81A FAM89A FANCF FANCI FANK1 FASN FAT1 FAXC FBLN5 FBN3 FBP1 FBP2 FBXL21P FBXO42 FBXO6 FBXW11 FCER2 FCHSD2 FCRL6
FERMT1 FERMT2 FEV FEZF2 FFAR1 FFAR2 FFAR4 FGD3 FGF20 FGF5 FGF9 FH FHOD1 FHOD3 FLJ33065 FLJ35946 FLJ36000 FLJ40852 FLJ43390 FLNC FLT1 FLT4 FMNL2 FNBP1 FNDC1
FOXD1 FOXE1 FOXN3 FOXN4 FOXO1 FRAS1 FREM3 FRG1BP FRMD4A FRMD8P1 FRMPD1 FRY FRZB FSCN1 FSCN2 FST FSTL1 FUCA1 FUCA2 FXYD6 FXYD6-FXYD2 FYN FYTTD1 GABBR2 GABRA5
GABRG3 GAD2 GADD45G GADL1 GAPDHS GAREM1 GARIN1B GART GAS2 GASK1A GATA6 GBX1 GBX2 GDF6 GFER GFOD1 GFPT2 GFUS GGPS1 GGTA1P GHRH GIMAP7 GIMAP8 GJA4 GJB2
GLB1L3 GLE1 GLI4 GLIPR2 GLIS1 GLIS3 GLP1R GLT8D2 GMPR GNA14 GNAL GNAO1 GNAO1-AS1 GNB1L GNG11 GNG12 GNGT2 GNPDA1 GOLGA4 GP1BB GPAT3 GPATCH8 GPD1L GPR12 GPR143
GPR149 GPR155 GPR161 GPR17 GPR37 GPR4 GPRC5B GPRIN3 GPSM2 GRAMD1C GREB1L GREM1 GRID1 GRIK1 GRIN1 GRK1 GRM8 GRP GSC GSC2 GSDME GSG1L GTF3C4 GTPBP3 GUCY1A2
GUCY2D H1-7 H2AC1 H2BC1 H3C10 HACL2 HAL HAND1 HAP1 HAPLN1 HBP1 HCAR1 HCAR2 HCCAT5 HCG4 HCK HCRTR1 HDGF HDGFL3 HEBP2 HECW2 HEG1 HERC3 HES2 HES3
HEY2 HEYL HHIPL1 HIF1A HILPDA HINT1 HIRA HIVEP3 HLA-L HLX HMGA2 HNF4A HNRNPA1 HNRNPA1P10 HNRNPK HOMER2 HOXA2 HOXB13 HOXC11 HOXD12 HOXD8 HOXD9 HPGD HRG HRH2
HS6ST3 HSP90AB1 HSPA4L HSPG2 HTR1D HTR3A HTR5A HTR6 HTR7 HUNK ICAM5 ID3 IFFO2 IFITM1 IFNLR1 IFT56 IGDCC4 IGFBP1 IGFBP7 IGSF3 IKZF3 IL11 IL15RA IL17D IL17RB
IL17RD IL20RA ILDR2 IMPDH1 INAVA INSM2 INTS14 INTS7 IPO7 IQSEC2 IRF5 IRGC IRX4 ISLR2 ISM2 ITGA2 ITGA3 ITGAV ITGB1BP1 ITGB4 ITIH3 ITPR1 ITPR2 JAK2 JHY
JMJD4 KANK4 KAZN KBTBD11 KCNB2 KCNC4 KCND2 KCND3 KCNF1 KCNG1 KCNH1 KCNH2 KCNH3 KCNJ10 KCNJ5 KCNJ6 KCNK15 KCNK3 KCNQ1OT1 KCNS1 KCNS3 KCP KCTD19 KCTD3 KDM7A
KDR KHDC3L KHDRBS1 KHDRBS3 KIAA1210 KIAA1217 KIAA1328 KIAA1549 KIAA1755 KIF17 KIF24 KIF26B KIF9 KIF9-AS1 KIRREL2 KIRREL3 KITLG KLF12 KLF14 KLF4 KLF7 KLHL18 KLHL2 KLHL21 KLHL25
KLHL36 KLK14 KLK4 KNCN KPNA6 KRT14 KRT16 KRT23 KRT7 KRT71 KRT74 KRT85 KRT86 KRT9 KRTAP10-7 KYAT1 LAD1 LAMA1 LAMA3 LAMA4 LAMC2 LARP6 LBH LBX1-AS1 LBX2
LEO1 LETM1 LGALS3 LGI1 LGI2 LGR6 LHFPL3 LHFPL6 LHX5 LHX6 LILRB5 LIMCH1 LIMS2 LINC00114 LINC00310 LINC00526 LINC00574 LINC00612 LINC01558 LITAF LMAN1L LMLN LOC100126784 LOC100128264 LOC100128531
LOC100128811 LOC100128822 LOC100128977 LOC100129845 LOC100130148 LOC100130581 LOC100132891 LOC100134229 LOC100144602 LOC100192426 LOC100270746 LOC100286793 LOC100287846 LOC100288346 LOC100288974 LOC100289178 LOC100499177 LOC100499467 LOC100505483 LOC100506190 LOC100506409 LOC100506428 LOC100506451 LOC100506585 LOC100506783
LOC100507055 LOC100507401 LOC100507472 LOC100652739 LOC100652846 LOC100653515 LOC143666 LOC144486 LOC144571 LOC145216 LOC148709 LOC150185 LOC150197 LOC152024 LOC153684 LOC154449 LOC155060 LOC157627 LOC219347 LOC253962 LOC254128 LOC254559 LOC255130 LOC255480 LOC283104
LOC283143 LOC283392 LOC283731 LOC283856 LOC284080 LOC284648 LOC284798 LOC284801 LOC285370 LOC286083 LOC286189 LOC339290 LOC339529 LOC340544 LOC344967 LOC388942 LOC392232 LOC400550 LOC400891 LOC401463 LOC440600 LOC554223 LOC641515 LOC644246 LOC646903
LOC648691 LOC648809 LOC653486 LOC723809 LOC728743 LOC729080 LOC729911 LOC730101 LOC730441 LOC91149 LONP1 LONRF2 LRFN3 LRGUK LRIG2 LRP11 LRP2 LRRC10B LRRC14B LRRC2 LRRC20 LRRC30 LRRC36 LRRC38 LRRC55
LRRC73 LRRC8A LRRFIP1 LRRFIP2 LRRIQ4 LRRK2 LSM3 LTBP2 LTN1 LVRN LY6D LY75 LY75-CD302 LY86 LYSMD1 LZTR1 MAB21L1 MACROD1 MACROH2A2 MAGEL2 MAGI1 MAGI3 MALL MAMDC2 MAML3
MAMLD1 MAN1A1 MAN2C1 MANEAL MAP1LC3B2 MAP2K1 MAP3K4 MAP6 MAP7 MAP7D1 MAP9 MAPK1 MAPK14 MAPK4 MAPT MARCHF4 MARCHF6 MARCHF7 MARCKS MARK1 MAST4 MATK MATN2 MATN3 MB21D2
MBLAC2 MBOAT1 MBP MCEE MCOLN2 MCOLN3 MCTP1 MCUB MDC1 MDFI MDGA1 MDH1 ME3 MECOM MED15 MED27 MEDAG MEFV MEGF11 MEIS1 MEOX1 MERTK METAP1D METRNL METTL24
MFSD1 MGAT2 MGAT4A MGAT5B MGC16703 MICAL3 MID2 MIR10B MIR1228 MIR1231 MIR124-1 MIR1286 MIR1471 MIR1539 MIR17HG MIR185 MIR191 MIR199B MIR208A MIR3131 MIR3154 MIR3185 MIR3616 MIR3621 MIR3648-1
MIR3665 MIR3687 MIR369 MIR381 MIR409 MIR410 MIR412 MIR425 MIR4253 MIR4298 MIR4310 MIR4322 MIR4468 MIR4472-1 MIR4488 MIR4497 MIR4508 MIR4519 MIR4526 MIR4634 MIR4674 MIR4783 MIR4785 MIR487B MIR539
MIR663B MIR7-3HG MIR759 MIR9-1 MIR9-2HG MIXL1 MKRN1 MLH1 MLLT10P1 MLST8 MMP24 MMP25 MMP28 MMP9 MNAT1 MNX1 MNX1-AS1 MOB3C MOS MOXD1 MPC2 MPHOSPH10 MPP2 MPPED2 MRGPRD
MRGPRX1 MRPL37 MRPL40 MRPL44 MRPL57 MRPS22 MRPS33 MS4A15 MSANTD2 MSC MSGN1 MSI1 MSMB MSRB3 MST1P2 MSX2P1 MT1A MT1DP MT1E MT1IP MT1JP MT1M MT3 MTA2 MTARC1
MTARC2 MTR MTUS1 MUC6 MYBPH MYCBP2 MYCL MYCN MYCNOS MYD88 MYEF2 MYH11 MYL2 MYO1E MYO5C MYO6 MYO9A MYOCD MYOM2 MYOZ1 MYRIP MYT1 N4BP2 NAA16 NAIF1
NALF1 NAPEPLD NAV1 NBL1 NBPF1 NCALD NCAPG2 NCKAP1 NCOA4 NDFIP2 NDRG1 NDRG4 NDST3 NDUFAF3 NDUFC2 NDUFC2-KCTD14 NDUFS7 NDUFV1 NECAB1 NEK3 NEK8 NELFB NELL1 NEU1 NEU2
NEURL1 NEUROG2 NEUROG3 NFAM1 NFATC2 NFKBID NGFR NHSL2 NIPAL3 NIPAL4 NKAIN1 NKAIN3 NKAPP1 NKIRAS1 NKX2-5 NKX3-1 NKX6-3 NLGN1 NME1 NME1-NME2 NMNAT1 NMNAT2 NMUR1 NOB1 NOG
NOL12 NOL8 NOL9 NOS2 NOTCH1 NOTCH2NLA NOTCH3 NOTO NOTUM NPAS1 NPFFR2 NPHS2 NPPB NPR1 NPR3 NPY5R NR0B1 NR2E1 NRARP NRCAM NRG1 NRG2 NRG4 NRK NRP1
NRP2 NRROS NSMAF NSUN4 NSUN7 NT5E NTN4 NTNG2 NUAK2 NUDT15 NUDT2 NUDT8 NUP210 NUP62CL NUSAP1 OCEL1 OCIAD1 OCLN ODAD2 ODR4 OGDHL OIP5 OLFML2B OPHN1 OPRD1
OR1J4 OR1L8 OR51B5 OSBP2 OSBPL10 OSBPL1A OSBPL6 OSMR OTOP1 OTOP2 OTOS OTP OTULINL OVOL2 OXGR1 OXSR1 P2RX6P P4HA1 PABPC3 PAG1 PAK6-AS1 PALD1 PALS2 PAM PAPLN
PAPOLA PAQR5 PARM1 PAX3 PAX6 PAX6-AS1 PAX7 PAX8 PAXBP1 PAXBP1-AS1 PBX3 PCDH10 PCDHGA5 PCDHGC4 PDCD10 PDCD6 PDE1C PDE6B PDE8B PDK1 PDK4 PDLIM3 PDX1 PDZRN4 PERM1
PFKM PFKP PFN2 PGCKA1 PGGT1B PGM1 PHF24 PHLDA3 PHYH PI4KA PIEZO1 PIGP PIK3AP1 PIK3CD PIK3R3 PITPNM3 PJA2 PKNOX2 PKP1 PLA2G7 PLA2R1 PLAC9 PLAGL2 PLAU PLCG2
PLCL2 PLCXD3 PLD5 PLEKHA1 PLEKHA8P1 PLEKHG1 PLEKHG6 PLIN4 PLK5 PLLP PLOD2 PLPP1 PLPPR4 PLS3 PLSCR4 PLXNA4 PM20D2 PNMA8A PNOC PNPLA5 PODN PODXL POFUT1 POLG2 POLR1G
POLR3G POLRMT POMC POPDC1 POPDC1-AS1 POU2AF3 POU4F3 PP12613 PPIF PPIH PPIL2 PPL PPM1F PPM1H PPP1R13B PPP1R13L PPP1R26 PPP1R36 PPP1R42 PPP2R2C PPP3CA PPP3CA-DT PPP3CB PPP4R1 PPP4R3A
PRAC1 PRAC2 PRAME PRDM15 PRDM2 PRDM6 PREX2 PRICKLE1 PRKAA2 PRKAG2 PRKD1 PRM2 PRMT2 PRODH PROSER2 PROX1 PRR15 PRR35 PRRG4 PRRT3 PRRT4 PRSS22 PRSS23 PRSS42P PRTG
PRXL2A PSD PSEN2 PSMG1 PTBP1 PTENP1 PTGDR PTGER2 PTGES3 PTGS2 PTK7 PTP4A2 PTPN13 PTPN14 PTPN23 PTPN3 PTPRJ PTPRZ1 PXYLP1 QPCT QRFPR QSER1 RAB11FIP4 RAB14 RAB15
RAB18 RAB2A RAB31 RAB39A RAB5A RAB6D RAB9B RABGAP1L RABL6 RAC3 RAD23B RAD51AP2 RAET1L RALBP1 RALGAPB RANBP1 RAP2B RAPGEF4 RARB RASGRP1 RASSF8 RAVER2 RBFOX3 RBM15 RBM24
RBM47 RBM7 RBMS1 RBP1 RBPMS2 RCC1 REC114 RECK REEP4 RET RETREG1 RFTN1 RFX6 RFX8 RGL1 RGL2 RGL3 RGS17 RGS22 RHBDL2 RHBDL3 RHCG RIC3 RIIAD1 RING1
RIPPLY2 RMI1 RND3 RNF125 RNF130 RNF138P1 RNF144B RNF145 RNF150 RNF166 RNF175 RNF180 RNF186 RNF187 RNF19A RNF220 RNF32 RNF32-DT RNF39 RNFT1 RNU11 RO60 ROCK1P1 RPGR RPL15
RPL36AL RPP25 RPRM RPRML RPS26 RPS27L RPS3A RPSAP52 RRAGD RRAS RRM2 RSPO1 RSPO2 RSPO3 RTL10 RTN1 RTN2 RTN3 RTN4R RTP5 RUBCN RUBCNL RXRG S100A10 S100B
S1PR1 S1PR2 S1PR3 S1PR5 SACK1C SAMD5 SAPCD2 SASH1 SCARA3 SCARF2 SCGB1C1 SCML4 SCN4B SCN5A SCN8A SCNM1 SCRN3 SCUBE2 SCUBE3 SDC2 SDF2L1 SELENOT SELENOV SEMA4A SEMA5B
SENP1 SEPTIN3 SERPIND1 SERPINE2 SERTAD4-AS1 SESTD1 SETD2 SETD7 SFRP2 SFSWAP SFTA3 SGCB SGK3 SGMS2 SGO1 SH3GL3 SH3KBP1 SH3PXD2A SH3PXD2B SH3RF1 SHANK1 SHISA2 SHISA9 SHISAL2B SHROOM4
SIGLEC5 SIGLEC7 SIM1 SIRPA SIX6 SKA3 SLAIN1 SLAMF8 SLBP SLC10A1 SLC12A2 SLC12A2-DT SLC16A10 SLC16A8 SLC16A9 SLC17A7 SLC19A1 SLC19A2 SLC1A1 SLC1A2 SLC20A1 SLC22A15 SLC22A17 SLC22A2 SLC22A3
SLC25A1 SLC25A24 SLC25A25 SLC25A27 SLC25A40 SLC25A43 SLC25A52 SLC27A4 SLC2A13 SLC30A3 SLC30A4 SLC34A2 SLC35A4 SLC35F3 SLC38A2 SLC38A3 SLC3A2 SLC44A1 SLC47A1 SLC4A11 SLC6A1 SLC6A20 SLC9D1 SLCO5A1 SLFN11
SLIT2 SMAD1 SMAD6 SMAD7 SMIM10 SMIM11 SMIM43 SMOC1 SNAI2 SNAP29 SNAP47 SNCAIP SNHG1 SNHG3 SNHG7 SNORA14B SNORA3A SNORA65 SNORA70 SNORA7A SNORD25 SNORD26 SNORD36A SNORD36C SNX16
SNX31 SOBP SOD1 SON SORCS1 SORL1 SOWAHB SOX21 SOX5 SOX9 SP9 SPAG1 SPATA13 SPATA22 SPICE1 SPOCD1 SPON1 SPSB4 SPTAN1 SPTBN1 SPTSSB SQOR SRD5A2 SRPX SS18
SSBP1 SSBP4 SSPN SSU72 ST3GAL6 ST6GALNAC4 ST6GALNAC6 ST7 ST7-AS1 ST7-OT4 STAMBPL1 STARD3 STEAP2 STEAP4 STK10 STK33 STMND1 STMP1 STOM STOX1 STPG1 STT3B STX16 STX16-NPEPL1 STX1B
STX3 STXBP6 SULF2 SULT2B1 SUSD4 SUSD5 SV2C SVEP1 SVIL SYDE1 SYNE1 SYNE2 SYNE3 SYNJ1 SYNJ2 SYPL1 SYPL2 SYT15 SYT6 SYT7 SYT9 TACC1 TACR1 TAF1C TAGLN3
TAMM41 TANC1 TANGO2 TARS1 TBC1D1 TBC1D12 TBC1D16 TBC1D30 TBX4 TBX5 TBXT TCEAL5 TCHP TCP11L2 TDP1 TDRD5 TDRD7 TEAD1 TEKT3 TFAP2C TFAP2E TFPI2 TGFA TGFB1 TGFBR2
TGS1 THAP12 THAP5 THAP7 THAP7-AS1 THAP8 THAP9 THBS4 TIMM17A TIMP2 TKFC TLCD5 TLL1 TLR2 TMA16 TMBIM4 TMCC2 TMCO4 TMED4 TMEFF2 TMEM117 TMEM121 TMEM132D TMEM132E TMEM150A
TMEM150C TMEM151B TMEM158 TMEM163 TMEM170B TMEM178A TMEM179 TMEM181 TMEM185A TMEM187 TMEM191A TMEM215 TMEM222 TMEM229A TMEM233 TMEM255A TMEM26 TMEM40 TMEM50B TMEM51 TMEM51-AS1 TMEM59L TMEM61 TMEM68 TMEM87A
TMPRSS13 TMSB4X TMUB1 TNFRSF11A TNFRSF21 TNNI1 TNPO3 TOMM20 TOMM6 TOP3B TOR3A TOX TOX3 TPGS2 TPI1P2 TPM1 TPR TPST1 TPTEP1 TRHDE TRIM2 TRIM4 TRIM44 TRIM67 TRMT11
TRMT2A TRPC1 TRPC3 TRPM2 TRPV4 TRUB2 TSLP TSPAN12 TSPAN5 TSSK1B TTBK1 TTC13 TTC3 TTC39A TTC9 TTLL11 TTLL6 TTLL9 TUBA1A TUBB4A TUBB8 TXN TXNDC2 UBE2G2 UBE2N
UBE2Q2 UBL3 UBL4B UBTD1 UCHL5 UCP1 UCP2 UGP2 ULBP2 UMODL1 UMODL1-AS1 UNC5A UNC5B UNC5C USH1G USP18 USP3 VAMP8 VAT1L VAV3 VAX1 VAX2 VCL VGLL4 VKORC1
VPREB1 VPS13C VPS9D1 VRK2 VSIG10 VSNL1 VSTM1 VSTM4 VWA2 VWA3A VWA5B2 WASL WDFY4 WDPCP WDR54 WDR62 WDR91 WFDC2 WFIKKN2 WLS WNT11 WNT3A WNT6 WNT9B WRNIP1
WTAP WWC2 WWC2-AS2 WWTR1-AS1 XKRX XPC XRCC2 XYLB YDJC YES1 ZBED11 ZBP1 ZBTB1 ZBTB14 ZBTB18 ZBTB25 ZBTB7C ZBTB8A ZC3H12C ZC3H15 ZCCHC12 ZCCHC18 ZDHHC11 ZDHHC14 ZFHX3
ZFP69B ZFPM2 ZFR ZFTA ZFYVE16 ZHX1-C8orf76 ZHX2 ZIC4 ZMPSTE24 ZMYND11 ZMYND15 ZNF146 ZNF24 ZNF271P ZNF276 ZNF280A ZNF280B ZNF32 ZNF335 ZNF354B ZNF391 ZNF396 ZNF398 ZNF425 ZNF436-AS1
ZNF462 ZNF483 ZNF503 ZNF503-AS2 ZNF542P ZNF555 ZNF565 ZNF571 ZNF595 ZNF608 ZNF662 ZNF663P ZNF677 ZNF718 ZNF74 ZNF77 ZNF800 ZNF831 ZNF850 ZNF853 ZNF860 ZSCAN10 ZSCAN30 ZSWIM5

Gene set: SUZ12 K562 hg19
